Disease: ischemic colitis
Species: Danio rerio
Database: Alliance of Genome Resources disease annotations
Description: A colitis caused_by inadequate blood supply to the colon.
Identifier: DOID:0060181
Parent terms: is a colitis; is a vascular disease
Evidence codes: IEA electronic annotation

Associated genes (3):
- serpine1 (serpin peptidase inhibitor, clade E (nexin, plasminogen activator inhibitor type 1), member 1): implicated via orthology, IEA based on SERPINE1 (Hsa)
- vegfaa (vascular endothelial growth factor Aa): marker via orthology, IEA based on VEGFA (Hsa)
- vegfab (vascular endothelial growth factor Ab): marker via orthology, IEA based on VEGFA (Hsa)
